Organism: Drosophila melanogaster
Source: Gene Ontology annotations
Aspect: biological process
Evidence codes: IMP mutant phenotype

Genes annotated directly (4):
- Ehbp1 (Eps15 homology domain containing protein-binding protein 1): involved in, IMP PMID:27404358
- Rab10 (Rab10): involved in, IMP PMID:27404358
- Ndg (Nidogen): involved in, IMP PMID:30567930
- Crag (Calmodulin-binding protein related to a Rab3 GDP/GTP exchange protein): involved in, IMP (has input Rab10) PMID:27404358

GO term: regulation of basement membrane organization
Any process that modulates the frequency, rate or extent of the assembly, disassembly or arrangement of constituent parts of the basement membrane.
Identifier: GO:0110011
Parent terms: is a regulation of extracellular matrix organization
Regulates: regulates basement membrane organization
